Organism: Homo sapiens
Source: DSigDB
Evidence: PubChem bioassay activity

Targets (22):
- ATAD5 (ATPase family AAA domain containing 5): Potency 0.5802 uM; Potency 5.8024 uM
- ATXN2 (ataxin 2): Potency 19.9526 uM
- BLM (BLM RecQ like helicase): Potency 12.5893 uM
- CBX1 (chromobox 1): Potency 39.8107 uM
- DRD1 (dopamine receptor D1): Potency 2.9091 uM; Potency 11.2202 uM
- EHMT2 (euchromatic histone lysine methyltransferase 2): Potency 12.5893 uM; Potency 13.3714 uM
- FEN1 (flap structure-specific endonuclease 1): Potency 26.6795 uM
- GNAI1 (G protein subunit alpha i1)
- HSP90AA1 (heat shock protein 90 alpha family class A member 1)
- HTT (huntingtin): Potency 0.631 uM
- KCNH2 (potassium voltage-gated channel subfamily H member 2): Potency 10.0 uM
- MAPT (microtubule associated protein tau): Potency 3.5481 uM
- MPHOSPH8 (M-phase phosphoprotein 8): Potency 28.1838 uM
- MTOR (mechanistic target of rapamycin kinase): Potency 0.414 uM; Potency 2.3281 uM
- POLB (DNA polymerase beta): Potency 14.1254 uM
- POLH (DNA polymerase eta): Potency 14.1254 uM
- POLI (DNA polymerase iota): Potency 7.9433 uM
- POLK (DNA polymerase kappa): Potency 7.9433 uM; Potency 26.6795 uM
- RGS12 (regulator of G protein signaling 12)
- THRB (thyroid hormone receptor beta): Potency 44.6684 uM
- USP1 (ubiquitin specific peptidase 1): Potency 39.8107 uM; Potency 50.1187 uM
- YWHAG (tyrosine 3-monooxygenase/tryptophan 5-monooxygenase activation protein gamma)

Compound: IDARUBICIN
